nuclear membrane disassembly
Xenopus laevis, Gene Ontology annotations

The controlled breakdown of the nuclear membranes, for example during cellular division.

Identifier: GO:0051081
Parent terms: is a membrane disassembly; is a nuclear membrane organization
Aspect: biological process
Evidence codes: ISS sequence or structural similarity

Genes annotated directly (1):
- atr.L (ATR serine/threonine kinase L homeolog): acts upstream of, ISS
